# pyridoxal phosphate binding

Organism: Aspergillus nidulans FGSC A4
Source: Gene Ontology annotations
Aspect: molecular function
Evidence codes: IBA biological aspect of ancestor; IEA electronic annotation

Binding to pyridoxal 5' phosphate, 3-hydroxy-5-(hydroxymethyl)-2-methyl4-pyridine carboxaldehyde 5' phosphate, the biologically active form of vitamin B6.

Genes annotated directly (2):
- ANIA_02525 (threo-3-hydroxy-L-aspartate ammonia-lyase SRY1): enables, IBA
- ANIA_10298 (O-phospho-L-serine:2-oxoglutarate transaminase): enables, IBA

Genes annotated directly: enables, IEA (51):
ANIA_08172, ANIA_05591, ANIA_01993, ANIA_08899, ANIA_07656, ANIA_05193, ANIA_05447, tdiD, ANIA_10766, lcb2, ANIA_10619, ANIA_02508, ANIA_01923, glpV, ANIA_00991, lcbA, ANIA_00780, ANIA_08709, ANIA_03031, ANIA_06930, ANIA_09307, bioDA, ANIA_10529, ANIA_03456, ANIA_03942,
ANIA_00717, hemA, ANIA_00744, ANIA_05041, hxB, bna5-2, ANIA_06729, bna5-1, ANIA_04153, ANIA_10746, ANIA_06048, ANIA_03830, ANIA_03704, ANIA_05616, otaA, ANIA_02091, ANIA_06338, ANIA_07278, ANIA_10299, ANIA_01150, ANIA_02564, ANIA_06645, cysD, ANIA_03866, ANIA_04217,
ANIA_01989

Genes annotated directly: enables, IBA; IEA (9):
- ANIA_00681 (putative transsulfuration enzyme family protein)
- ANIA_01446 (cystathionine gamma-lyase CYS3)
- ANIA_03058 (glycine hydroxymethyltransferase SHM2)
- ANIA_07017 (YggS family pyridoxal phosphate enzyme)
- ANIA_10745 (serine hydroxymethyltransferase)
- ANIA_10913 (uncharacterized protein)
- ANIA_11168 (cystathionine gamma-synthase)
- gatA (4-aminobutyrate transaminase gatA)
- metG (cystathionine beta-lyase STR3)

Identifier: GO:0030170
Parent terms: is a anion binding; is a vitamin B6 binding
